Organism: Bos taurus
Source: Gene Ontology annotations
Aspect: biological process
Evidence codes: IEA electronic annotation; ISS sequence or structural similarity

Genes annotated directly (4):
- PTPN22 (protein tyrosine phosphatase non-receptor type 22): involved in, IEA
- RSAD2 (radical S-adenosyl methionine domain containing 2): involved in, ISS; IEA
- SLC15A4 (solute carrier family 15 member 4): involved in, ISS; IEA
- TASL (TLR adaptor interacting with endolysosomal SLC15A4): involved in, IEA; ISS

GO term: positive regulation of toll-like receptor 7 signaling pathway
Any process that activates or increases the frequency, rate, or extent of toll-like receptor 7 signaling pathway.
Identifier: GO:0034157
Synonyms: positive regulation of TLR7 signaling pathway; positive regulation of toll-like receptor 7 signalling pathway
Parent terms: is a regulation of toll-like receptor 7 signaling pathway; is a positive regulation of pattern recognition receptor signaling pathway; is a positive regulation of intracellular signal transduction
Regulates: positively regulates toll-like receptor 7 signaling pathway
